Organism: Homo sapiens
Source: Enrichr library DGIdb Drug Targets 2024
Set type: protein targets of a drug or compound
Resource: https://dgidb.org/

Genes (18):
- CYP2C19 (cytochrome P450 family 2 subfamily C member 19)
- GABRA1 (gamma-aminobutyric acid type A receptor subunit alpha1)
- GABRA2 (gamma-aminobutyric acid type A receptor subunit alpha2)
- GABRA3 (gamma-aminobutyric acid type A receptor subunit alpha3)
- GABRA5 (gamma-aminobutyric acid type A receptor subunit alpha5)
- GABRA6 (gamma-aminobutyric acid type A receptor subunit alpha6)
- GABRB1 (gamma-aminobutyric acid type A receptor subunit beta1)
- GABRB2 (gamma-aminobutyric acid type A receptor subunit beta2)
- GABRB3 (gamma-aminobutyric acid type A receptor subunit beta3)
- GABRD (gamma-aminobutyric acid type A receptor subunit delta)
- GABRE (gamma-aminobutyric acid type A receptor subunit epsilon)
- GABRG1 (gamma-aminobutyric acid type A receptor subunit gamma1)
- GABRG2 (gamma-aminobutyric acid type A receptor subunit gamma2)
- GABRG3 (gamma-aminobutyric acid type A receptor subunit gamma3)
- GABRP (gamma-aminobutyric acid type A receptor subunit pi)
- GABRQ (gamma-aminobutyric acid type A receptor subunit theta)
- NFE2L2 (NFE2 like bZIP transcription factor 2)
- TSPO (translocator protein)

Set: FLUMAZENIL
